Organism: Homo sapiens
Source: Harmonizome dataset Reactome Pathways 2014
Set type: pathway

Genes (82):
- HDAC1 (histone deacetylase 1)
- PPP2R1A (protein phosphatase 2 scaffold subunit Aalpha)
- PSMD9 (proteasome 26S subunit, non-ATPase 9)
- PPP2CB (protein phosphatase 2 catalytic subunit beta)
- CTBP1 (C-terminal binding protein 1)
- PSMB11 (proteasome subunit beta 11)
- PSMB10 (proteasome 20S subunit beta 10)
- GSK3B (glycogen synthase kinase 3 beta)
- PSMF1 (proteasome inhibitor subunit 1)
- PSME1 (proteasome activator subunit 1)
- PSMD13 (proteasome 26S subunit, non-ATPase 13)
- PSMB8 (proteasome 20S subunit beta 8)
- PSMB1 (proteasome 20S subunit beta 1)
- PSME3 (proteasome activator subunit 3)
- PSMA8 (proteasome 20S subunit alpha 8)
- PSMC2 (proteasome 26S subunit, ATPase 2)
- TLE5 (TLE family member 5, transcriptional modulator)
- PSMD14 (proteasome 26S subunit, non-ATPase 14)
- TLE4 (TLE family member 4, transcriptional corepressor)
- PSMD6 (proteasome 26S subunit, non-ATPase 6)
- PPP2R5A (protein phosphatase 2 regulatory subunit B'alpha)
- TCF7 (transcription factor 7)
- PSMC1 (proteasome 26S subunit, ATPase 1)
- PSMB2 (proteasome 20S subunit beta 2)
- PSMB4 (proteasome 20S subunit beta 4)
- CUL1 (cullin 1)
- TLE2 (TLE family member 2, transcriptional corepressor)
- PSMD1 (proteasome 26S subunit, non-ATPase 1)
- PSMA1 (proteasome 20S subunit alpha 1)
- PPP2R5D (protein phosphatase 2 regulatory subunit B'delta)
- PSME4 (proteasome activator subunit 4)
- PSMC6 (proteasome 26S subunit, ATPase 6)
- TCF7L2 (transcription factor 7 like 2)
- TLE1 (TLE family member 1, transcriptional corepressor)
- AXIN1 (axin 1)
- UBA52 (ubiquitin A-52 residue ribosomal protein fusion product 1)
- RPS27A (ribosomal protein S27a)
- PSMD4 (proteasome 26S subunit ubiquitin receptor, non-ATPase 4)
- PSMD10 (proteasome 26S subunit, non-ATPase 10)
- PPP2R5B (protein phosphatase 2 regulatory subunit B'beta)
- FRAT2 (FRAT regulator of Wnt signaling pathway 2)
- PSMB6 (proteasome 20S subunit beta 6)
- PSMA4 (proteasome 20S subunit alpha 4)
- PPP2CA (protein phosphatase 2 catalytic subunit alpha)
- PSMD7 (proteasome 26S subunit, non-ATPase 7)
- PSMD3 (proteasome 26S subunit, non-ATPase 3)
- PSMB9 (proteasome 20S subunit beta 9)
- APC (APC regulator of Wnt signaling pathway)
- PSMB5 (proteasome 20S subunit beta 5)
- PPP2R5C (protein phosphatase 2 regulatory subunit B'gamma)
- LEF1 (lymphoid enhancer binding factor 1)
- PSMC5 (proteasome 26S subunit, ATPase 5)
- PSMD12 (proteasome 26S subunit, non-ATPase 12)
- UBC (ubiquitin C)
- PSMB7 (proteasome 20S subunit beta 7)
- PSMB3 (proteasome 20S subunit beta 3)
- PSME2 (proteasome activator subunit 2)
- PSMD8 (proteasome 26S subunit, non-ATPase 8)
- PSMA3 (proteasome 20S subunit alpha 3)
- PSMC4 (proteasome 26S subunit, ATPase 4)
- RBX1 (ring-box 1)
- SKP1 (S-phase kinase associated protein 1)
- TLE3 (TLE family member 3, transcriptional corepressor)
- TCF7L1 (transcription factor 7 like 1)
- PSMD5 (proteasome 26S subunit, non-ATPase 5)
- CTBP2 (C-terminal binding protein 2)
- PSMA2 (proteasome 20S subunit alpha 2)
- UBB (ubiquitin B)
- CTNNB1 (catenin beta 1)
- PPP2R5E (protein phosphatase 2 regulatory subunit B'epsilon)
- PSMA5 (proteasome 20S subunit alpha 5)
- FRAT1 (FRAT regulator of Wnt signaling pathway 1)
- BTRC (beta-transducin repeat containing E3 ubiquitin protein ligase)
- CSNK1A1 (casein kinase 1 alpha 1)
- PSMD11 (proteasome 26S subunit, non-ATPase 11)
- AMER1 (APC membrane recruitment protein 1)
- PSMA6 (proteasome 20S subunit alpha 6)
- PSMA7 (proteasome 20S subunit alpha 7)
- AXIN2 (axin 2)
- PPP2R1B (protein phosphatase 2 scaffold subunit Abeta)
- PSMC3 (proteasome 26S subunit, ATPase 3)
- PSMD2 (proteasome 26S subunit ubiquitin receptor, non-ATPase 2)

Set: TCF7L2 mutants don't bind CTBP
Link: http://www.reactome.org/PathwayBrowser/#/R-HSA-5339700
